# neuroblast NB3-4

Organism: Drosophila melanogaster
Source: Alliance of Genome Resources curated wild-type expression

Neuroblast that delaminates at S5 and produces a motorneuron, located on the posterior boundary of the clone, that projects into the anterior root of the ISN, as well as several interneurons (Schmid et al., 1999). In the embryo, one of these cells can be found in each hemisegment from S1-A10 (Birkholz et al., 2013; Urbach et al., 2016). In the larva, it resumes proliferation in all thoracic segments, producing postembryonic lineage 25, which contains motor neurons and glia (Lacin and Truman, 2016).

Genes expressed here (7):
- cas (castor): (embryonic stage 11, in situ reporter) PMID:1339340; (embryonic stage, transcript expression) PMID:1339340; 1 more
- Dr (Drop): (embryonic stage 11, in situ reporter) PMID:9272951; (larval stage, immunohistochemistry) PMID:26975248; 2 more
- eg (eagle): (larval stage, in situ reporter) PMID:26975248; (embryonic stage, in situ reporter) PMID:26975248; 1 more
- ey (eyeless): (embryonic stage, immunohistochemistry) PMID:26975248; (larval stage, immunohistochemistry) PMID:26975248
- run (runt): (larval stage, immunohistochemistry) PMID:26975248; (embryonic stage, immunohistochemistry) PMID:26975248
- svp (seven up): (embryonic stage 11, in situ reporter) PMID:1295739
- toy (twin of eyeless): (larval stage, immunohistochemistry) PMID:26975248; (embryonic stage, immunohistochemistry) PMID:26975248

Identifier: FBbt:00001414
Synonyms: lineage 25 neuroblast; lineage NB3-4 neuroblast; NB 25; neuroblast 25; neuroblast NB3-4
Parent terms: is a stage 5 neuroblast; is a neuroglioblast; is a segmentally-repeated neuroblast
